# Shock, Septic

Organism: Homo sapiens
Source: Harmonizome dataset HuGE Navigator Gene-Phenotype Associations
Set type: phenotype
Association: gene-phenotype associations by automated GWAS curation
Measurement: genetic association by text-mining

Genes (52):
- ACE (angiotensin I converting enzyme)
- ADRB2 (adrenoceptor beta 2)
- AGTR1 (angiotensin II receptor type 1)
- AGTRAP (angiotensin II receptor associated protein)
- AVP (arginine vasopressin)
- AVPR1A (arginine vasopressin receptor 1A)
- AVPR1B (arginine vasopressin receptor 1B)
- BCL2 (BCL2 apoptosis regulator)
- CALCA (calcitonin related polypeptide alpha)
- CD14 (CD14 molecule)
- CXCL8 (C-X-C motif chemokine ligand 8)
- DDAH2 (DDAH family member 2, ADMA-independent)
- F13A1 (coagulation factor XIII A chain)
- F5 (coagulation factor V)
- FCN2 (ficolin 2)
- FGB (fibrinogen beta chain)
- GPX1 (glutathione peroxidase 1)
- GSTM1 (glutathione S-transferase mu 1)
- HLA-DQB1 (major histocompatibility complex, class II, DQ beta 1)
- HLA-DRB1 (major histocompatibility complex, class II, DR beta 1)
- HLA-DRB3 (major histocompatibility complex, class II, DR beta 3)
- HLA-DRB4 (major histocompatibility complex, class II, DR beta 4)
- HLA-DRB5 (major histocompatibility complex, class II, DR beta 5)
- HSPA1A (heat shock protein family A (Hsp70) member 1A)
- HSPA1B (heat shock protein family A (Hsp70) member 1B)
- HSPA2 (heat shock protein family A (Hsp70) member 2)
- ICAM1 (intercellular adhesion molecule 1)
- IL10 (interleukin 10)
- IL1B (interleukin 1 beta)
- IL1RN (interleukin 1 receptor antagonist)
- IL6 (interleukin 6)
- IRAK1 (interleukin 1 receptor associated kinase 1)
- LNPEP (leucyl and cystinyl aminopeptidase)
- LTA (lymphotoxin alpha)
- MAP3K14 (mitogen-activated protein kinase kinase kinase 14)
- MASP2 (MBL associated serine protease 2)
- MBL2 (mannose binding lectin 2)
- MTHFR (methylenetetrahydrofolate reductase)
- NOS2 (nitric oxide synthase 2)
- NOS3 (nitric oxide synthase 3)
- OXTR (oxytocin receptor)
- PROCR (protein C receptor)
- PROZ (protein Z, vitamin K dependent plasma glycoprotein)
- SERPINA4 (serpin family A member 4)
- SERPINE1 (serpin family E member 1)
- SFTPB (surfactant protein B)
- SOD2 (superoxide dismutase 2)
- TLR2 (toll like receptor 2)
- TLR4 (toll like receptor 4)
- TNF (tumor necrosis factor)
- TNFRSF1A (TNF receptor superfamily member 1A)
- TNFRSF1B (TNF receptor superfamily member 1B)
